# synaptic vesicle endocytosis

Organism: Homo sapiens
Source: Harmonizome dataset GO Biological Process Annotations 2025
Set type: biological process
Association: gene-biological process associations from curated gene annotations
Measurement: association by literature curation

An endocytosis process that results in the invagination of the axonal plasma membrane to create a membrane-bounded vesicle. This process takes up excess membrane that would otherwise accumulate at the presynaptic terminal due to fusion of vesicle membranes during neurotransmitter release. The vesicles created may subsequently be used for neurotransmitter storage and release. (Gene Ontology, GO_0048488)

Genes (30):
AMPH, AP2B1, AP2M1, AP2S1, BLTP1, CANX, CDK5, DNAJC6, DNM1, DNM2, DNM3, FCHO2, GAK, ITSN1, ITSN2, MX1, MX2, NLGN3, OPHN1, PACSIN1, PIP5K1C, SNCA, SNCB, SNCG, STON1,
STON2, STX1A, SYNJ1, SYNJ2, VAMP2

Link: http://amigo.geneontology.org/amigo/term/GO:0048488
